microRNA set: NONHSAG008223
Species: Homo sapiens
Database: miEAA, NPInter mature

microRNAs (4):
hsa-miR-149-3p hsa-miR-154-3p hsa-miR-485-3p hsa-miR-6884-5p
